# ischuria

Organism: Mus musculus
Source: Mouse Genome Informatics, Mammalian Phenotype annotations of single-gene genotypes

upon urination, some urine is retained in the bladder instead of being excreted

Genes whose perturbation gives this phenotype (7):
- Myh11 (myosin, heavy polypeptide 11, smooth muscle): Myh11<tm2Peri>/Myh11<tm2Peri> PMID:19011095
- Naglu (alpha-N-acetylglucosaminidase (Sanfilippo disease IIIB)): Naglu<tm1Efn>/Naglu<tm1Efn> PMID:10588735
- Neu1 (neuraminidase 1): Neu1<tm1Adz>/Neu1<tm1Adz> PMID:12023988
- Mirc33: Mirc33<tm1.1Wtsi>/Mirc33<tm1.1Wtsi> PMID:30346946
- Mirc29: Mirc29<tm1.1Wtsi>/Mirc29<tm1.1Wtsi> PMID:30346946
- Mocs2 (molybdenum cofactor synthesis 2): Mocs2<tm1(KOMP)Vlcg>/Mocs2<tm1(KOMP)Vlcg> PMID:27138983
- Id2 (inhibitor of DNA binding 2): Id2<tm1Yyk>/Id2<tm1Yyk> PMID:15569159

Identifier: MP:0003622
Synonyms: incomplete emptying of bladder; urinary retention
Parent terms: is a abnormal urination; is a abnormal urinary bladder physiology
